histone demethylase activity (H3-K9 specific)
Homo sapiens, miEAA, miRPathDB GO Molecular function mature

microRNAs (3):
- hsa-miR-205-5p
- hsa-miR-2681-5p
- hsa-miR-326
